Phenotype: abnormal aortic sinus morphology
Species: Mus musculus
Database: Mouse Genome Informatics, Mammalian Phenotype annotations of single-gene genotypes
Description: any structural anomaly of the spaces betwen the superior aspect of each of the three cusps of the aortic valve and the dilated portion of the wall of the ascending aorta, immediately above each cusp; the three sinuses include the posterior (non-coronary sinus), and the right and left aortic sinuses (from which the left and right coronary arteries arise)
Identifier: MP:0010482
Synonyms: abnormal Petit sinus morphology; abnormal sinus of Valsalva morphology; abnormal Valsalva sinus morphology
Parent terms: is a abnormal aorta bulb morphology
Child terms with annotated genes: aortic sinus aneurysm (1)

Genes whose perturbation gives this phenotype (1):
- Thsd4 (thrombospondin, type I, domain containing 4): Thsd4<tm1.2Lysa>/Thsd4<+> PMID:32855533

Further genes annotated to more specific terms (1):
- Fbn1 (fibrillin 1)
